Organism: Homo sapiens
Source: miEAA, NPInter mature

microRNAs (4):
hsa-miR-301a-3p, hsa-miR-335-3p, hsa-miR-491-3p, hsa-miR-668-3p

microRNA set: RP11-354M20.3
